lipase activity
Rattus norvegicus, Gene Ontology annotations

Catalysis of the hydrolysis of a lipid.

Identifier: GO:0016298
Parent terms: is a hydrolase activity, acting on ester bonds
Child terms with annotated genes: sterol ester esterase activity (9); triacylglycerol lipase activity (21); monoacylglycerol lipase activity (17); galactolipase activity (1); diacylglycerol lipase activity (11); phospholipase activity (99)
Aspect: molecular function
Evidence codes: IBA biological aspect of ancestor; IDA direct assay; IEA electronic annotation; ISO sequence orthology; ISS sequence or structural similarity; TAS traceable author statement

Genes annotated directly (11):
- Abhd11 (abhydrolase domain containing 11): enables, IEA; ISO
- Daglb (diacylglycerol lipase, beta): enables, ISS; ISO
- Lipa (lipase A, lysosomal acid type): enables, IDA PMID:11687729; ISO
- Lipc (lipase C, hepatic type): enables, IEA; ISO
- Lipe (lipase E, hormone sensitive type): enables, IEA; ISO
- Lipf (lipase F, gastric type): enables, TAS PMID:12702486
- Lypla1 (lysophospholipase 1): enables, ISO
- Notum (NOTUM, palmitoleoyl-protein carboxylesterase): enables, ISO
- Pnlip (pancreatic lipase): enables, IDA PMID:15181189; IDA PMID:8203536; IEA; ISO
- Pnliprp1 (pancreatic lipase-related protein 1): enables, IDA PMID:8203536
- Pnliprp2 (pancreatic lipase related protein 2): enables, IDA PMID:9822688; IEA

Genes annotated directly: enables, IBA (4):
- Fam135b (family with sequence similarity 135, member B)
- Lipk (lipase, family member K)
- Lipm (lipase, family member M)
- Lipn (lipase, family member N)

Genes annotated directly: enables, IEA (10):
Ldah, Lpl, Liph, Pla1a, Lipi, Lipj, Lipg, Lcat, Plb1, AABR07034648.1

Shown not to apply (2):
- Lyplal1 (lysophospholipase-like 1): enables, ISO
- Pnliprp1 : enables, ISO

Further genes annotated to more specific terms (101):
Aadac, Abhd1, Abhd12, Abhd12b, Abhd15, Abhd16a, Abhd16b, Abhd2, Abhd3, Abhd4, Abhd5, Abhd6, Abhd8, Aspg, Ccl5, Ccr1, Cel, Ces1d, Dagla, Ddhd2, Dgat1, Enpp2, Enpp7, Ephx1, Faah,
Gde1, Gdpd1, Gdpd2, Gdpd3, Gdpd4, Gdpd5, Gpld1, Hmox1, Lipo1, Lypla2, Mgll, Napepld, Nceh1, Oc90, Phospho1, Pitpnm3, Pla2g10, Pla2g12a, Pla2g12b, Pla2g15, Pla2g1b, Pla2g2a, Pla2g2c, Pla2g2d, Pla2g2e,
Pla2g2f, Pla2g3, Pla2g4a, Pla2g4b, Pla2g4c, Pla2g4d, Pla2g4e, Pla2g4f, Pla2g5, Pla2g6, Pla2g7, Plaat1, Plaat3, Plaat5, Plbd2, Plcb1, Plcb2, Plcb3, Plcb4, Plcd1, Plcd3, Plcd4, Plce1, Plcg1, Plcg2,
Plch1, Plch2, Plcl1, Plcl2, Plcz1, Pld1, Pld2, Pld6, Pnpla2, Pnpla3, Pnpla4, Pnpla5, Pnpla6, Pnpla7, Pnpla8, Prdx6, Proca1, Sec23ip, Sgms1, Sgms2, Smpd1, Smpd2, Smpd3, Smpd4, Smpd5,
Smpdl3b
